Organism: Homo sapiens
Source: Harmonizome dataset Reactome Pathways 2014
Set type: pathway

Genes (113):
BDP1 BRF1 BRF2 CAVIN1 CBX3 CCNH CDK7 CHD3 CHD4 CRCP EHMT2 ERCC2 ERCC3 ERCC6 GATAD2A GATAD2B GTF2H1 GTF2H2 GTF2H3 GTF2H4 GTF3A GTF3C1 GTF3C2 GTF3C3 GTF3C4
GTF3C5 H2AB1 H2AC14 H2AC18 H2AC20 H2AC4 H2AC6 H2AC7 H2AX H2AZ1 H2BC1 H2BC11 H2BC12 H2BC12L H2BC13 H2BC14 H2BC15 H2BC17 H2BC21 H2BC26 H2BC3 H2BC4 H2BC5 H2BC9 H3-3A
H3C1 H3C15 H4C1 HDAC1 HDAC2 KAT2A KAT2B MAPK3 MBD2 MBD3 MNAT1 MTA1 MTA2 MTA3 MTERF1 NFIA NFIB NFIC NFIX POLR1A POLR1B POLR1C POLR1D POLR1E POLR1F
POLR1G POLR1H POLR2E POLR2F POLR2H POLR2K POLR2L POLR3A POLR3B POLR3C POLR3D POLR3E POLR3F POLR3G POLR3GL POLR3H POLR3K POLRMT POU2F1 RBBP4 RBBP7 RRN3 SNAPC1 SNAPC2 SNAPC3
SNAPC4 SNAPC5 SSB TAF1A TAF1B TAF1C TAF1D TBP TFAM TFB2M TTF1 UBTF ZNF143

Set: RNA Polymerase I, RNA Polymerase III, and Mitochondrial Transcription
Link: http://www.reactome.org/PathwayBrowser/#/R-HSA-504046
